microRNA set: positive regulation of CoA-transferase activity (GO:1905920)
Species: Homo sapiens
Database: miEAA, GO Annotations indirect mature

microRNAs (31):
- hsa-miR-155-5p
- hsa-miR-4747-5p
- hsa-miR-3198
- hsa-miR-3202
- hsa-miR-627-3p
- hsa-miR-181d-3p
- hsa-miR-199a-5p
- hsa-miR-1908-5p
- hsa-miR-124-3p
- hsa-miR-199a-3p
- hsa-miR-4740-3p
- hsa-miR-4294
- hsa-miR-4309
- hsa-miR-1289
- hsa-miR-6869-5p
- hsa-miR-135a-5p
- hsa-miR-410-3p
- hsa-miR-1305
- hsa-miR-924
- hsa-miR-34a-5p
- hsa-miR-3158-5p
- hsa-miR-26b-5p
- hsa-miR-558
- hsa-miR-3179
- hsa-miR-335-5p
- hsa-miR-3663-3p
- hsa-miR-6722-5p
- hsa-miR-3135b
- hsa-miR-431-5p
- hsa-miR-5196-5p
- hsa-miR-135b-5p
